Organism: Homo sapiens
Source: Gene Ontology annotations
Aspect: molecular function
Evidence codes: IBA biological aspect of ancestor; IDA direct assay; IEA electronic annotation; IMP mutant phenotype

Genes annotated directly (6):
- ALKBH1 (alkB homolog 1, histone H2A dioxygenase): enables, IDA PMID:18603530; IDA PMID:31188562; IBA
- ALKBH3 (alkB homolog 3, alpha-ketoglutarate dependent dioxygenase): enables, IDA PMID:16174769; IEA
- ALKBH5: enables, IEA
- ALKBH7: enables, IDA PMID:34253897
- FTO (FTO alpha-ketoglutarate dependent dioxygenase): enables, IDA PMID:18775698; IDA PMID:22002720; IDA PMID:28002401; IDA PMID:30197295; 1 more
- JMJD6: enables, IMP PMID:24360279

Further genes annotated to more specific terms (2):
METTL3, METTL4

GO term: oxidative RNA demethylase activity
Catalysis of the removal of a methyl group from one or more nucleosides within a RNA molecule involving the oxidation (i.e. electron loss) of one or more atoms.
Identifier: GO:0035515
Synonyms: 2-oxoglutarate-dependent RNA demethylase
Parent terms: is a 2-oxoglutarate-dependent dioxygenase activity; is a demethylase activity; is a catalytic activity, acting on RNA
Child terms with annotated genes: mRNA N1-methyladenosine dioxygenase activity (1); mRNA N6-methyladenosine dioxygenase activity (4); tRNA demethylase activity (3)
